EPI-2282-1 (PDK2)
Homo sapiens, Harmonizome dataset NURSA Protein Complexes

Set type: protein complex
Association: protein-protein complex associations by identification of protein in complex recovered using IP-MS
Measurement: protein complex by immuno-precipitation followed by mass spectrometry

Genes (47):
ACTG1, ACTG2, ALYREF, B3GLCT, DCD, DDX17, DDX39A, DDX3X, DSP, EEF1A2, EEF1G, EIF4A1, EIF4A2, FLNA, GAPDH, HNRNPU, HSP90AA1, HSP90AB1, HSPA1B, HSPA1L, HSPA2, HSPA5, HSPA6, HSPA8, HSPB1,
LMNA, NUCLEOLIN, NUMA1, PCBP2, PDK3, POLDIP3, RFC2, RFC5, RPL13A, RPL7, RPL8, RPLP0, RPS4X, TOP1, TOP2A, TUBA3E, TUBB, TUBB2A, TUBB4B, TUBB6, TUBB7P, VIRMA
